# TG(20:0/18:3(6Z,9Z,12Z)/18:3(9Z,12Z,15Z))

Organism: Homo sapiens
Source: Harmonizome dataset HMDB Metabolites of Enzymes
Set type: metabolite
Association: protein-metabolite associations by manual literature curation
Measurement: association by literature curation

Genes (34):
PNPLA4, PNPLA3, P4HB, CD36, CES1, MOGAT3, CEL, LIPA, APOA5, APOE, LIPE, DGAT2, APOB, PNLIP, PNLIPRP1, CPT1B, PNLIPRP2, CPT1A, SLC27A1, APOA1, LIPF, MOGAT2, CETP, APOA4, DGAT1,
MTTP, LPL, PLB1, LIPC, LIPG, APOC3, MGLL, MOGAT1, CPT2

Link: http://www.hmdb.ca/metabolites/HMDB45912
